# UDP-galactosyltransferase activity

Organism: Gallus gallus
Source: Gene Ontology annotations
Aspect: molecular function
Evidence codes: IEA electronic annotation

Catalysis of the transfer of a galactose group from UDP-galactose to an acceptor molecule.

Genes annotated directly (3):
- B4GALT1 (beta-1,4-galactosyltransferase 1): enables, IEA
- B4GALT4 (beta-1,4-galactosyltransferase 4): enables, IEA
- B3GALT6 (beta-1,3-galactosyltransferase 6): enables, IEA

Further genes annotated to more specific terms (15):
A4GALT, B3GALNT1, B3GALT1, B3GALT2, B3GALT5, B4GALT2, B4GALT3, B4GALT5, B4GALT6, B4GALT7, C1GALT1, COLGALT1, COLGALT2, UGT8, UGT8L

Identifier: GO:0035250
Parent terms: is a UDP-glycosyltransferase activity; is a galactosyltransferase activity
Child terms with annotated genes: beta-N-acetylglucosaminylglycopeptide beta-1,4-galactosyltransferase activity (4); N-acylsphingosine galactosyltransferase activity (2); N-acetyllactosamine synthase activity (5); lactose synthase activity (1); UDP-galactose:glucosylceramide beta-1,4-galactosyltransferase activity (2); N-acetyl-beta-D-glucosaminide beta-(1,3)-galactosyltransferase activity (4); N-acetylgalactosaminide beta-1,3-galactosyltransferase activity (1); xylosylprotein 4-beta-galactosyltransferase activity (1); galactosylxylosylprotein 3-beta-galactosyltransferase activity (1); procollagen galactosyltransferase activity (2); lactosylceramide 4-alpha-galactosyltransferase activity (1)
